Organism: Homo sapiens
Source: miEAA, NPInter mature

microRNAs (37):
- hsa-miR-548d-5p
- hsa-miR-4273
- hsa-miR-3151-5p
- hsa-miR-302a-3p
- hsa-miR-142-3p
- hsa-miR-623
- hsa-miR-640
- hsa-miR-4287
- hsa-miR-3118
- hsa-miR-30a-3p
- hsa-miR-29b-2-5p
- hsa-miR-211-5p
- hsa-miR-1269a
- hsa-miR-30c-1-3p
- hsa-miR-486-3p
- hsa-miR-499a-3p
- hsa-miR-659-3p
- hsa-miR-578
- hsa-miR-624-3p
- hsa-miR-30e-3p
- hsa-miR-1287-5p
- hsa-miR-875-3p
- hsa-miR-3136-5p
- hsa-miR-2117
- hsa-miR-3148
- hsa-miR-3160-3p
- hsa-miR-30d-3p
- hsa-miR-204-5p
- hsa-miR-1299
- hsa-miR-93-3p
- hsa-miR-518c-3p
- hsa-miR-3182
- hsa-miR-134-5p
- hsa-miR-29b-1-5p
- hsa-miR-188-3p
- hsa-miR-22-3p
- hsa-miR-30b-3p

microRNA set: ZMYND8
